Organism: Sus scrofa
Source: Gene Ontology annotations
Aspect: biological process
Evidence codes: IEA electronic annotation; ISS sequence or structural similarity

Genes annotated directly (1):
- DUSP29 (dual specificity phosphatase 29): involved in, IEA; ISS

Genes annotated directly: involved in, IEA (7):
- GLMN (glomulin, FKBP associated protein)
- HDGFL2 (HDGF like 2)
- FBXO40 (F-box protein 40)
- MYOG (myogenin)
- ZNHIT1 (zinc finger HIT-type containing 1)
- MYOD1 (myogenic differentiation 1)
- SEMA4C (semaphorin 4C)

Further genes annotated to more specific terms (114):
- TNNT2 (troponin T2, cardiac type)
- FER1L5 (fer-1 like family member 5)
- ALPK2 (alpha kinase 2)
- KDM1A (lysine demethylase 1A)
- SIX4 (SIX homeobox 4)
- SHOX2 (SHOX homeobox 2)
- MEF2C (myocyte enhancer factor 2C)
- NOTCH1 (notch receptor 1)
- ITGB1 (integrin subunit beta 1)
- SKI (SKI proto-oncogene)
- BMP10 (bone morphogenetic protein 10)
- MAML1 (mastermind like transcriptional coactivator 1)
- DOCK5 (dedicator of cytokinesis 5)
- MYOZ1 (myozenin 1)
- PDGFRB (platelet derived growth factor receptor beta)
- TMOD1 (tropomodulin 1)
- PROX1 (prospero homeobox 1)
- MRTFA (myocardin related transcription factor A)
- CASQ1 (calsequestrin 1)
- NEBL (nebulette)
- TMOD2 (tropomodulin 2)
- CSRP2 (cysteine and glycine rich protein 2)
- NEB (nebulin)
- BMP2 (bone morphogenetic protein 2)
- POPDC1 (popeye domain cAMP effector 1)
- CASQ2 (calsequestrin 2)
- MYORG (myogenesis regulating glycosidase)
- ADAMTS5 (ADAM metallopeptidase with thrombospondin type 1 motif 5)
- MYOM1 (myomesin 1)
- CSRP1 (cysteine and glycine rich protein 1)
- CNTNAP1 (contactin associated protein 1)
- PRICKLE1 (prickle planar cell polarity protein 1)
- KRT8 (keratin 8)
- MEGF10 (multiple EGF like domains 10)
- FLII (FLII actin remodeling protein)
- KLHL40 (kelch like family member 40)
- DMD (dystrophin)
- TBX18 (T-box transcription factor 18)
- MYMX (myomixer, myoblast fusion factor)
- ACTN3 (actinin alpha 3)
- LMOD1 (leiomodin 1)
- POPDC2 (popeye domain cAMP effector 2)
- HES1 (hes family bHLH transcription factor 1)
- WNT3A (Wnt family member 3A)
- FLNC (filamin C)
- SIK1 (salt inducible kinase 1)
- ASB2 (ankyrin repeat and SOCS box containing 2)
- MEF2A (myocyte enhancer factor 2A)
- NEURL2 (neuralized E3 ubiquitin protein ligase 2)
- NRAP (nebulin related anchoring protein)
- NKX2-6 (NK2 homeobox 6)
- SCUBE1 (signal peptide, CUB domain and EGF like domain containing 1)
- ALPK3 (alpha kinase 3)
- KLHL41 (kelch like family member 41)
- SDC1 (syndecan 1)
- HEY2 (hes related family bHLH transcription factor with YRPW motif 2)
- ADGRB3 (adhesion G protein-coupled receptor B3)
- MYOZ3 (myozenin 3)
- MYL9 (myosin light chain 9)
- GREM1 (gremlin 1, DAN family BMP antagonist)
- MYBPC3 (myosin binding protein C3)
- SELENON (selenoprotein N)
- SCUBE3 (signal peptide, CUB domain and EGF like domain containing 3)
- DYSF (dysferlin)
- KRT19 (keratin 19)
- ENG (endoglin)
- CFLAR (CASP8 and FADD like apoptosis regulator)
- CSRP3 (cysteine and glycine rich protein 3)
- GATA6 (GATA binding protein 6)
- PDGFRA (platelet derived growth factor receptor alpha)
- APLNR (apelin receptor)
- TNNT1 (troponin T1, slow skeletal type)
- EDNRA (endothelin receptor type A)
- MYBPC1 (myosin binding protein C1)
- MYOCD (myocardin)
- TMOD4 (tropomodulin 4)
- DOCK1 (dedicator of cytokinesis 1)
- PTGFRN (prostaglandin F2 receptor inhibitor)
- ADM (adrenomedullin)
- MYOM2 (myomesin 2)
- NPHS1 (NPHS1 adhesion molecule, nephrin)
- MYMK (myomaker, myoblast fusion factor)
- MESP1 (mesoderm posterior bHLH transcription factor 1)
- PGM5 (phosphoglucomutase 5)
- CAV2 (caveolin 2)
- PPP3CB (protein phosphatase 3 catalytic subunit beta)
- EDNRB (endothelin receptor type B)
- ACTN2 (actinin alpha 2)
- CD9 (CD9 molecule)
- ISL1 (ISL LIM homeobox 1)
- MYBPH (myosin binding protein H)
- IRX3 (iroquois homeobox 3)
- CHRNB1 (cholinergic receptor nicotinic beta 1 subunit)
- EFEMP2 (EGF containing fibulin extracellular matrix protein 2)
- COL6A1 (collagen type VI alpha 1 chain)
- FRMD4B (FERM domain containing 4B)
- TBX5 (T-box transcription factor 5)
- MRTFB (myocardin related transcription factor B)
- MYOM3 (myomesin 3)
- POPDC3 (popeye domain cAMP effector 3)
- LRRC10 (leucine rich repeat containing 10)
- ADAMTS15 (ADAM metallopeptidase with thrombospondin type 1 motif 15)
- CAPN3 (calpain 3)
- RYR1 (ryanodine receptor 1)
- QKI (QKI, KH domain containing RNA binding)
- MYLK3 (myosin light chain kinase 3)
- ACTA1 (actin alpha 1, skeletal muscle)
- BIN1 (bridging integrator 1)
- MYBPC2 (myosin binding protein C2)
- CD81 (CD81 molecule)
- MYPN (myopalladin)
- LMOD2 (leiomodin 2)
- DAG1 (dystroglycan 1)
- KDM6B (lysine demethylase 6B)

GO term: muscle cell differentiation
The process in which a relatively unspecialized cell acquires specialized features of a muscle cell.
Identifier: GO:0042692
Parent terms: is a cell differentiation; part of muscle structure development
Child terms with annotated genes: muscle cell fate commitment (4); smooth muscle cell differentiation (16); striated muscle cell differentiation (91); muscle cell development (84)
